MP_INCREASED_FATTY_ACIDS_LEVEL
Mus musculus, MSigDB 2026.2.Mm, Mammalian Phenotype Ontology

elevated concentration of aliphatic monocarboxylic acids derived from or contained in esterified form in an animal or vegetable fat, oil or wax; natural fatty acids commonly have a chain of 4 to 28 carbons (usually unbranched and even-numbered), which may be saturated or unsaturated

Exact source: MP:0005281

Members (155):
Slc2a2, Hsd17b4, H1f10, Fam13a, Ncor1, Arrb2, Elovl2, Cyp27a1, Scd1, Csf2, Ift25, Insr, Otud3, Ppara, Tlr2, Sar1b, Bco1, Them5, Lonrf3, Neu4, Ankrd26, Kmt2b, Slc43a2, Acot12, Hsd3b7,
Pdk4, Nos3, Ank2, Tyk2, Hacl1, Syce1l, Mboat7, Apol6, Itga8, Sgms2, Hadha, Sidt2, Abcd2, Adtrp, Acsbg1, Nucb2, Foxa2, Hadh, Osmr, Lipa, Abcd1, Acot11, Ccdc80, Zdhhc4, Pnpla3,
Npy1r, Bmal1, Acbd5, Hbs1l, Tigit, Lgals7, Ap2a2, Cd36, Hrh1, Pex10, Zfp637, Klc2, Lepr, Apc, C3, Adipoq, Angptl6, Dap, Pparg, Pde3b, Arv1, Kcnh3, Trmt10a, Decr1, Lipe,
Bscl2, Pnpla2, Agtrap, Gck, Zeb1, Ap4e1, Map3k1, Ccdc120, Ppil3, Plscr3, Plin5, Frrs1, Ndufs6, G0s2, Neu2, Kdm3a, Adcyap1, Abcg8, Fabp3, Mgat4a, Prkaa2, Fgf21, Ralgapa1, Pgrmc1, Msx1,
Tbc1d22a, Lpin1, Cpt1a, Pex1, Gfm1, Atp10a, Fads3, Tbc1d4, Acsm3, Ypel4, Mfsd2a, Ucp3, Dnajc9, Gk, Nmu, Ppargc1b, Tgfbr2, Ecscr, Txnip, Dhx30, Fabp4, Ppa1, Polr2h, Acadl, Adck2,
Nadk2, Epm2a, Scp2, Zfp346, Lep, Pex7, Ccar2, Ldlr, Ccdc18, Eci1, Sdha, Irs2, C1qtnf2, Cavin1, Il10, Amacr, Mc4r, Ppard, Ndufa1, Pex11a, Sis, Nfkb1, Rpn2, Aldh2, Dctn4,
Abhd15, Ces1g, Gt(ROSA)26Sor, Col18a1, Irs1
